# common atrial chamber cardiac jelly

Organism: Mus musculus
Source: Alliance of Genome Resources curated wild-type expression
Aspect: anatomical structure

Genes expressed here (1):
- Mef2c (myocyte enhancer factor 2C): (TS13, RNA in situ) PMID:19035347

Identifier: EMAPA:16343
Parent terms: is a cardiac jelly; part of common atrial chamber
